GO term: detection of hypoxic conditions in blood by carotid body chemoreceptor signaling
Species: Rattus norvegicus
Database: Gene Ontology annotations
Description: The process in which information about a lack of oxygen are received and are converted to a molecular signal by chemoreceptors in the carotid bodies.
Identifier: GO:0003029
Synonyms: detection of hypoxic conditions in blood by carotid body chemoreceptor signalling
Parent terms: is a detection of hypoxic conditions in blood by chemoreceptor signaling; part of regulation of systemic arterial blood pressure by carotid body chemoreceptor signaling
Aspect: biological process
Evidence codes: IEA electronic annotation; ISO sequence orthology; ISS sequence or structural similarity

Genes annotated directly (2):
- P2rx2 (purinergic receptor P2X 2): acts upstream of or within, ISO
- Kcnk3 (potassium two pore domain channel subfamily K member 3): involved in, ISS; IEA; ISO
